Organism: Mus musculus
Source: miEAA, GO Annotations indirect mature

microRNAs (2):
- mmu-miR-124-3p
- mmu-miR-135a-5p

microRNA set: regulation of blood volume by renal aldosterone (GO:0002017)
